PMC7452054-mmc1.docx-28-FOXG1 FOXG1
Homo sapiens, Enrichr library Rummagene transcription factors

Study: PMC7452054
Set type: gene sets mined from supplementary tables of open-access papers
Resource: https://rummagene.com/

Genes (51):
A1CF, ACACB, AHNAK, ATF3, ATF5, BAG2, BARHL1, C7, CALY, CDK5R1, CFP, CLOCK, COL4A2, CYP24A1, DBP, EVPL, GDF10, GPD1L, GPM6A, GRIA2, HSPA1L, ISG15, ITGB1, KLC1, KLF15,
LONRF2, LYPD8, NAGK, NOCT, NOVA1, NR4A1, PDK2, PPP1R27, PPP2CB, PTTG1, PTTG2, PTTG3P, RAB8B, RAPSN, RFPL4B, RHCG, SCARB2, SCD, SYNGR3, TOMM70, TRIM32, TSPAN14, UNC119, UPP2, ZFP36L1,
ZNF76
